Set: MP_INCREASED_INTERLEUKIN_4_SECRETION
Species: Mus musculus
Database: MSigDB 2026.2.Mm, Mammalian Phenotype Ontology
Description: increase in the production or release of a soluble factor produced by activated T-cells that induces the expression of MHC class II genes and FC receptors on B-cells and causes their proliferation and differentiation; it also acts on T-cells, mast cells and several other hematopoietic lineage cells
Exact source: MP:0008699

Members (57):
- Nfatc2 (nuclear factor of activated T cells, cytoplasmic, calcineurin dependent 2)
- Itk (IL2 inducible T cell kinase)
- Spp1 (secreted phosphoprotein 1)
- Ctla4 (cytotoxic T-lymphocyte-associated protein 4)
- Tnfaip8l2 (tumor necrosis factor, alpha-induced protein 8-like 2)
- Cd274 (CD274 antigen)
- Tnfrsf21 (tumor necrosis factor receptor superfamily, member 21)
- Mark2 (MAP/microtubule affinity regulating kinase 2)
- Ifnb1 (interferon beta 1, fibroblast)
- Mospd2 (motile sperm domain containing 2)
- Dusp4 (dual specificity phosphatase 4)
- Sirt7 (sirtuin 7)
- Enpp3 (ectonucleotide pyrophosphatase/phosphodiesterase 3)
- Ccr5 (C-C motif chemokine receptor 5)
- Rad50 (RAD50 double strand break repair protein)
- Stk4 (serine/threonine kinase 4)
- Flg (filaggrin)
- Bhlhe41 (basic helix-loop-helix family, member e41)
- Mefv (Mediterranean fever)
- E2f1 (E2F transcription factor 1)
- Dusp22 (dual specificity phosphatase 22)
- Slc33a1 (solute carrier family 33 (acetyl-CoA transporter), member 1)
- Gpr34 (G protein-coupled receptor 34)
- Ccr4 (C-C motif chemokine receptor 4)
- Socs4 (suppressor of cytokine signaling 4)
- Atf3 (activating transcription factor 3)
- Gpr84 (G protein-coupled receptor 84)
- Mbp (myelin basic protein)
- Ctse (cathepsin E)
- Ifng (interferon gamma)
- Nfkb2 (nuclear factor of kappa light polypeptide gene enhancer in B cells 2, p49/p100)
- Ppia (peptidylprolyl isomerase A)
- Sh2d2a (SH2 domain containing 2A)
- Mif (macrophage migration inhibitory factor (glycosylation-inhibiting factor))
- Lat (linker for activation of T cells)
- Stat4 (signal transducer and activator of transcription 4)
- Mmp9 (matrix metallopeptidase 9)
- Tmem219 (transmembrane protein 219)
- Eif2ak2 (eukaryotic translation initiation factor 2-alpha kinase 2)
- Pou2af1 (POU domain, class 2, associating factor 1)
- Igha (immunoglobulin heavy constant alpha)
- Retnla (resistin like alpha)
- Tnfsf13 (tumor necrosis factor (ligand) superfamily, member 13)
- Rnf128 (ring finger protein 128)
- Cd300lf (CD300 molecule like family member F)
- Samsn1 (SAM domain, SH3 domain and nuclear localization signals, 1)
- Ahnak (AHNAK nucleoprotein)
- Dmd (dystrophin, muscular dystrophy)
- Hcst (hematopoietic cell signal transducer)
- Il6 (interleukin 6)
- Il27ra (interleukin 27 receptor, alpha)
- Dtx1 (deltex 1, E3 ubiquitin ligase)
- Cish (cytokine inducible SH2-containing protein)
- Col10a1 (collagen, type X, alpha 1)
- Havcr1 (hepatitis A virus cellular receptor 1)
- Il4ra (interleukin 4 receptor, alpha)
- Hrh1 (histamine receptor H1)
